calmodulin-dependent protein kinase activity
Mus musculus, miEAA, miRPathDB GO Molecular function mature

microRNAs (3):
mmu-miR-1954 mmu-miR-883a-3p mmu-miR-883b-3p
